Set: HP_STEREOTYPICAL_BODY_ROCKING
Species: Homo sapiens
Database: MSigDB 2026.2.Hs, Human Phenotype Ontology
Description: Stereotypical body rocking. Habitual repetitive movement of the entire body, front to back or side to side. []
Exact source: HP:0012172

Members (10):
- KIF15 (kinesin family member 15)
- DPAGT1 (dolichyl-phosphate N-acetylglucosaminephosphotransferase 1)
- WDR26 (WD repeat domain 26)
- YME1L1 (YME1 like 1 ATPase)
- KLHL20 (kelch like family member 20)
- AFF2 (ALF transcription elongation factor 2)
- NEXMIF (neurite extension and migration factor)
- KDM6B (lysine demethylase 6B)
- ZSWIM6 (zinc finger SWIM-type containing 6)
- GNB2 (G protein subunit beta 2)
